microRNA set: distal dendrite (GO:0150002)
Species: Homo sapiens
Database: miEAA, GO Annotations indirect mature

microRNAs (50):
hsa-miR-1193, hsa-miR-1237-3p, hsa-miR-1248, hsa-miR-1255a, hsa-miR-1255b-5p, hsa-miR-147a, hsa-miR-186-5p, hsa-miR-204-5p, hsa-miR-211-5p, hsa-miR-2113, hsa-miR-335-5p, hsa-miR-3650, hsa-miR-370-5p, hsa-miR-382-3p, hsa-miR-3911, hsa-miR-3974, hsa-miR-4287, hsa-miR-4434, hsa-miR-4469, hsa-miR-4516, hsa-miR-4531, hsa-miR-4641, hsa-miR-4659a-3p, hsa-miR-4659b-3p, hsa-miR-4685-3p,
hsa-miR-4713-5p, hsa-miR-493-3p, hsa-miR-500a-5p, hsa-miR-5010-3p, hsa-miR-5586-5p, hsa-miR-5703, hsa-miR-574-5p, hsa-miR-629-3p, hsa-miR-644a, hsa-miR-6512-3p, hsa-miR-652-5p, hsa-miR-6720-5p, hsa-miR-6744-5p, hsa-miR-6770-5p, hsa-miR-6832-3p, hsa-miR-6835-3p, hsa-miR-6849-3p, hsa-miR-6867-3p, hsa-miR-6867-5p, hsa-miR-6868-3p, hsa-miR-6875-3p, hsa-miR-7113-3p, hsa-miR-758-3p, hsa-miR-7847-3p, hsa-miR-96-5p
